# phosphatidylserine catabolic process

Organism: Rattus norvegicus
Source: Gene Ontology annotations
Aspect: biological process
Evidence codes: IBA biological aspect of ancestor; IEA electronic annotation; ISO sequence orthology; ISS sequence or structural similarity

The chemical reactions and pathways resulting in the breakdown of phosphatidylserines, any of a class of glycerophospholipids in which the phosphatidyl group is esterified to the hydroxyl group of L-serine.

Genes annotated directly (4):
- Abhd12 (abhydrolase domain containing 12, lysophospholipase): acts upstream of or within, ISO | involved in, ISS; IBA; IEA; ISO
- Abhd12b (abhydrolase domain containing 12B): involved in, IBA
- Abhd16a (abhydrolase domain containing 16A, phospholipase): involved in, ISS; IBA; ISO
- Abhd16b (abhydrolase domain containing 16B): involved in, IBA

Identifier: GO:0006660
Synonyms: phosphatidylserine breakdown; phosphatidylserine catabolism; phosphatidylserine degradation
Parent terms: is a phosphatidylserine metabolic process; is a modified amino acid catabolic process; is a glycerophospholipid catabolic process
